positive regulation of DNA endoreduplication
Homo sapiens, Gene Ontology annotations

Any process that activates or increases the frequency, rate or extent of DNA endoreduplication.

Identifier: GO:0032877
Synonyms: positive regulation of DNA endoreplication; positive regulation of DNA re-duplication; up regulation of DNA endoreduplication; up-regulation of DNA endoreduplication; upregulation of DNA endoreduplication
Parent terms: is a regulation of DNA endoreduplication; is a positive regulation of cell cycle process; is a positive regulation of DNA-templated DNA replication
Regulates: positively regulates DNA endoreduplication
Aspect: biological process
Evidence codes: IEA electronic annotation; ISS sequence or structural similarity

Genes annotated directly (2):
- E2F7 (E2F transcription factor 7): involved in, ISS; IEA
- E2F8 (E2F transcription factor 8): involved in, ISS; IEA
